# Wolfram syndrome 2

Organism: Homo sapiens
Source: GenCC gene-disease validity submissions

Genes (1):
- CISD2 (CDGSH iron sulfur domain 2): moderate (autosomal recessive, Ambry Genetics); strong (autosomal recessive, Genomics England PanelApp); strong (autosomal recessive, Labcorp Genetics (formerly Invitae)) PMID:17846994 PMID:19451219; definitive (autosomal recessive, G2P) PMID:10739754 PMID:17846994

Identifier: MONDO:0011502
